# GAAGUAA

Organism: Homo sapiens
Source: miEAA, miRBase Seed family mature

microRNAs (2):
hsa-miR-548ao-5p, hsa-miR-548ax
